Disease: autosomal dominant Robinow syndrome 2
Species: Drosophila melanogaster
Database: Alliance of Genome Resources disease annotations
Description: A Robinow syndrome characterized by autosomal dominant inheritance of mesomelic limb shortening, genital hypoplasia, and distinctive facial features that has material basis in heterozygous mutation in the DVL1 gene on chromosome 1p36.
Identifier: DOID:0060765
Synonyms: DRS2; DVL1-RELATED CONDITION
Parent terms: is a autosomal dominant disease; is a Robinow syndrome
Evidence codes: IEA electronic annotation

Associated genes (1):
- dsh (dishevelled): implicated via orthology, IEA based on DVL1 (Hsa)
